# neuron projection extension (GO:1990138)

Organism: Rattus norvegicus
Source: miEAA, GO Annotations indirect mature

microRNAs (9):
rno-let-7d-5p, rno-miR-10b-5p, rno-miR-124-3p, rno-miR-134-5p, rno-miR-200a-3p, rno-miR-206-3p, rno-miR-21-5p, rno-miR-34a-3p, rno-miR-376b-5p
